Organism: Candida parapsilosis CDC317
Source: Gene Ontology annotations
Aspect: molecular function
Evidence codes: IEA electronic annotation

Genes annotated directly: enables, IEA (9):
- CPAR2_203780 (cytochrome P450)
- CPAR2_503950 (cytochrome P450)
- CPAR2_800510 (cytochrome P450)
- CPAR2_204220 (cytochrome P450)
- CPAR2_206990 (cytochrome P450)
- CPAR2_600870 (uncharacterized protein)
- CPAR2_800520 (cytochrome P450)
- ALK6 (Alk6p)
- CPAR2_204210 (cytochrome P450)

GO term: oxidoreductase activity, acting on paired donors, with incorporation or reduction of molecular oxygen, reduced flavin or flavoprotein as one donor, and incorporation of one atom of oxygen
Catalysis of an oxidation-reduction (redox) reaction in which hydrogen or electrons are transferred from reduced flavin or flavoprotein and one other donor, and one atom of oxygen is incorporated into one donor.
Identifier: GO:0016712
Parent terms: is a monooxygenase activity; is a oxidoreductase activity, acting on paired donors, with incorporation or reduction of molecular oxygen
